Organism: Homo sapiens
Source: Enrichr library Virus-Host PPI P-HIPSTer 2020
Set type: human proteins that interact, or are predicted to interact, with a virus or viral protein
Resource: http://phipster.org/

Genes (32):
- PXN (paxillin)
- UBD (ubiquitin like modifier D)
- EZR (ezrin)
- YWHAE (tyrosine 3-monooxygenase/tryptophan 5-monooxygenase activation protein epsilon)
- YWHAB (tyrosine 3-monooxygenase/tryptophan 5-monooxygenase activation protein beta)
- FN1 (fibronectin 1)
- CALM1 (calmodulin 1)
- APP (amyloid beta precursor protein)
- STAT3 (signal transducer and activator of transcription 3)
- SRC (SRC proto-oncogene, non-receptor tyrosine kinase)
- EP300 (EP300 lysine acetyltransferase)
- YWHAZ (tyrosine 3-monooxygenase/tryptophan 5-monooxygenase activation protein zeta)
- RAD23B (RAD23 nucleotide excision repair protein B)
- IL22RA2 (interleukin 22 receptor subunit alpha 2)
- IL20RA (interleukin 20 receptor subunit alpha)
- IL10RA (interleukin 10 receptor subunit alpha)
- YWHAQ (tyrosine 3-monooxygenase/tryptophan 5-monooxygenase activation protein theta)
- YWHAG (tyrosine 3-monooxygenase/tryptophan 5-monooxygenase activation protein gamma)
- GRB2 (growth factor receptor bound protein 2)
- CUL3 (cullin 3)
- UBC (ubiquitin C)
- SUMO1 (small ubiquitin like modifier 1)
- STAT1 (signal transducer and activator of transcription 1)
- HSPA4 (heat shock protein family A (Hsp70) member 4)
- ATM (ATM serine/threonine kinase)
- SFN (stratifin)
- IGF1R (insulin like growth factor 1 receptor)
- FNDC1 (fibronectin type III domain containing 1)
- BRCA1 (BRCA1 DNA repair associated)
- EPHB1 (EPH receptor B1)
- YWHAH (tyrosine 3-monooxygenase/tryptophan 5-monooxygenase activation protein eta)
- BAG3 (BAG cochaperone 3)

Set: Orf virus ORF127 IL-10-like protein
